Organism: Homo sapiens
Source: DisGeNET, all sources
Class: Neoplastic Process

Score 0.3 or more (15):
POU5F1, DMRT1, KITLG, NANOG, GDF3, DPPA3, BUB1B, CD9, PHC1, ERCC1, ERCC4, SCNN1A, SLC2A3, TRIP13, ATF7IP

Score 0.1 to 0.3 (6):
AFP, KIT, TP53, IGHV1-12, POU5F1P3, POU5F1P4

Score below 0.1, mostly text-mined (257):
BRAF, TNFRSF8, IGF2, MDM2, CDKN2A, ERBB2, KRAS, SLC22A3, TSPY1, DND1, MIR371A, MIR373, TSPY3, TSPY10, PARP1, AR, CISH, CTNNB1, FGF4, BCL10, CLEC10A, QPCT, CD274, PDE11A, SALL4,
H19, ALPG, CCNB1, CDK2, CSF3, CSH1, CSH2, NR5A1, GATA6, GPC3, HRAS, KDR, NOTCH1, NRAS, NTRK1, PCNA, PDGFRB, PTEN, SNRPN, SOX2, VDR, VEGFA, WT1, CHEK2, SMUG1,
MIR372, ADCYAP1, AKT1, ALB, ALPP, AMH, APAF1, APC, APEX1, APP, FAS, ATHS, CCND1, BCL2, BSG, CA9, CASP9, CCND2, TNFSF8, CD34, ENTPD5, CD44, CDH1, CDK4, CDKN1B,
CDKN2B, CSE1L, CSF1R, CSF2, CTLA4, CYP19A1, DCC, ACE, AKR1C1, DFFA, TIMM8A, EEF1A1, EGFR, ELK1, ERG, ESR1, ESR2, FAT1, FGF3, FGFR3, FHIT, FLT1, FLT3, FOLH1, MTOR,
GATA4, GH1, MSH6, HIC1, HIF1A, HLA-A, HNF4A, HSPB1, HSPB2, IDH2, JAG2, JUP, LAMC2, LGALS3, LIF, LPL, EPCAM, MAD2L1, SMAD4, MAGEA1, MCF2, MDK, MDM4, MLH1, MXI1,
MYC, NME1, NME2, PCYT1A, PEG3, PGF, PIGF, PIK3CA, PIK3CB, PIK3CD, PIK3CG, PML, PPP2R2A, MAPK1, PSMD10, PTHLH, RET, RPE65, CXCL12, SRSF5, SLPI, SRPK1, ITPRID2, SST, AURKA,
TAL1, TBX1, ZNF354A, CRIPTO, TEAD1, TERT, TGFB2, TK1, TK2, UVRAG, WNT8A, XIST, XPA, XRCC1, ZBTB16, GHS, TFPI2, CCDC6, NRIP1, TKTL1, AXIN1, UTF1, TP63, AKR1C3, PAGE1,
HSPB3, EBAG9, PTTG1, PIWIL1, LIPG, PAGE4, GAB2, MVP, CIB1, MRPL28, PDPN, CTCF, NES, CCL27, SUB1, PRSS21, CKAP4, CLSTN1, DICER1, PADI4, AMACR, PTPN23, ATRNL1, FAM50B, AGO2,
DHDH, PDLIM3, HPGDS, NXT1, SENP1, DNMT3L, SPANXA1, ERVW-1, TGCT1, MYOZ2, DDX4, SPATA6, ESRP1, PIWIL2, NAT10, PACC1, FBXW7, INTS2, SLAMF7, DMRT3, DMRTB1, PRDM14, GOLPH3, SOX17, NDNF,
LIN28A, ASRGL1, TET1, MAGED4B, SPRY4, TCF7L1, AKR1E2, GCNA, PIWIL4, MAPK15, YTHDF3, NUTM1, SNAI3, KIF7, MIR142, MIR214, MIR223, MIR99A, MIR302D, MIR367, NME1-NME2, MAGED4, SPANXA2, ERVK-2, ERVK-12,
ERVK-22, ERVK-24, ERVK-11, DDH2, CERNA3, LOC110806263, H3P9

Disease: Germ cell tumor
UMLS: C0205851
